Organism: Canis lupus familiaris
Source: miRDB v6.0
Method: targets predicted by MirTarget, scored from 50 to 100; a score above 80 is most likely real

Predicted targets, score 80 to 90 (30):
- ABRACL (ABRA C-terminal like)
- ATXN1 (ataxin 1)
- CAPZA2 (capping actin protein of muscle Z-line subunit alpha 2)
- CHGB (chromogranin B)
- COMT (catechol-O-methyltransferase)
- DCUN1D4 (defective in cullin neddylation 1 domain containing 4)
- EMILIN3 (elastin microfibril interfacer 3)
- GRID2IP (Grid2 interacting protein)
- IGSF11 (immunoglobulin superfamily member 11)
- JPH3 (junctophilin 3)
- KALRN (kalirin RhoGEF kinase)
- MYO7B (myosin VIIB)
- POU2F2 (POU class 2 homeobox 2)
- PPME1 (protein phosphatase methylesterase 1)
- PTCH1 (patched 1)
- PWWP3B (PWWP domain containing 3B)
- S1PR1 (sphingosine-1-phosphate receptor 1)
- SEPTIN8 (septin 8)
- SERINC3 (serine incorporator 3)
- SFXN3 (sideroflexin 3)
- SHH (sonic hedgehog signaling molecule)
- SIK2 (salt inducible kinase 2)
- SIRPA (signal regulatory protein alpha)
- SLAIN2 (SLAIN motif family member 2)
- SLC38A2 (solute carrier family 38 member 2)
- SREK1IP1 (SREK1 interacting protein 1)
- STARD8 (StAR related lipid transfer domain containing 8)
- SULT1C3 (sulfotransferase family 1C member 3)
- TNS4 (tensin 4)
- TPI1 (triosephosphate isomerase 1)

Predicted targets, score 90 to 100 (8):
- CCL22 (C-C motif chemokine ligand 22)
- RGS4 (regulator of G protein signaling 4)
- RHOT1 (ras homolog family member T1)
- SENP6 (SUMO specific peptidase 6)
- SLC13A4 (solute carrier family 13 member 4)
- SLC19A4 (solute carrier family 19 member 4)
- TPD52 (tumor protein D52)
- TSC1 (TSC complex subunit 1)

Transcript models since retired from RefSeq, score 80 or more (73):
XM_005617398 XM_005621856 XM_005621857 XM_005621858 XM_005624271 XM_005625176 XM_005625450 XM_005625451 XM_005626651 XM_005626654 XM_005628183 XM_005628184 XM_005630829 XM_005631933 XM_005636532 XM_005636533 XM_005636944 XM_005637867 XM_005638065 XM_005638066 XM_005639516 XM_005639519 XM_005639576 XM_005639577 XM_005639578
XM_005639579 XM_005639580 XM_005641435 XM_005641438 XM_005641628 XM_005641629 XM_014106889 XM_014106991 XM_014106992 XM_014107368 XM_014107369 XM_014107613 XM_014108109 XM_014110269 XM_014110270 XM_014110563 XM_014110564 XM_014110566 XM_014110567 XM_014111790 XM_014113506 XM_014113510 XM_014113513 XM_014114302 XM_014114762
XM_014116429 XM_014116430 XM_014116759 XM_014116967 XM_014116968 XM_014116969 XM_014117408 XM_014117713 XM_014117779 XM_014117780 XM_014117781 XM_014117782 XM_014117783 XM_014117784 XM_014118799 XM_014118800 XM_014118801 XM_014119972 XM_014121384 XM_014121386 XM_547259 XM_848855 XM_861842

microRNA: cfa-miR-8829
